GO term: chromatin remodeling
Species: Aspergillus nidulans FGSC A4
Database: Gene Ontology annotations
Description: A dynamic process of chromatin reorganization resulting in changes to chromatin structure. These changes allow DNA metabolic processes such as transcriptional regulation, DNA recombination, DNA repair, and DNA replication.
Identifier: GO:0006338
Synonyms: chromatin modeling; chromatin modelling; chromatin remodelling
Parent terms: is a chromatin organization
Child terms with annotated genes: nucleosome organization (13); epigenetic regulation of gene expression (57); R-loop processing (2); transcription elongation-coupled chromatin remodeling (4); DNA repair-dependent chromatin remodeling (1); CENP-A eviction from euchromatin (1)
Aspect: biological process
Evidence codes: IBA biological aspect of ancestor; IDA direct assay; IEA electronic annotation; IMP mutant phenotype

Genes annotated directly (5):
- creA (transcription factor creA): acts upstream of or within, IMP PMID:15813742
- alcR: acts upstream of or within, IMP PMID:15813742
- areA (nitrogen-responsive transcriptional regulator areA): acts upstream of or within, IDA PMID:10075929; IMP PMID:15075269; IMP PMID:17116695; IMP PMID:18673441
- nirA (nitrogen assimilation transcription factor nirA): acts upstream of or within, IMP PMID:18673441
- ANIA_01729 (protein prnA): acts upstream of or within, IMP PMID:14871945

Genes annotated directly: involved in, IEA (62):
ANIA_00134, ANIA_00219, ANIA_00253, ANIA_00288, ANIA_00348, ANIA_00376, ANIA_00745, ANIA_01255, ANIA_01416, ANIA_01782, ANIA_01905, ANIA_02054, ANIA_02095, ANIA_02255, ANIA_02278, ANIA_02557, ANIA_02616, ANIA_02670, ANIA_02713, ANIA_02973, ANIA_03038, ANIA_03071, ANIA_03471, ANIA_03825, ANIA_03907,
ANIA_03930, ANIA_04764, ANIA_05093, ANIA_05253, ANIA_05345, ANIA_05643, ANIA_05998, ANIA_06121, ANIA_06260, ANIA_06651, ANIA_06966, ANIA_06988, ANIA_07019, ANIA_07103, ANIA_07831, ANIA_07846, ANIA_08576, ANIA_08807, ANIA_09100, ANIA_10256, ANIA_10408, ANIA_10632, ANIA_10649, ANIA_10846, ANIA_10915,
ANIA_11067, asf1, eaf3, htz1, nimA, pob3, rscE, set1, set2, set9, spt6, swc4

Genes annotated directly: involved in, IBA (19):
- adaB (chromatin-binding transcription regulator ADA2)
- AN10560
- ANIA_01060 (protein kdmA)
- ANIA_01929 (putative chromatin remodeling complex subunit (Rsc9))
- ANIA_01956 (putative chromatin remodeling complex subunit (Chd3))
- ANIA_01984 (putative transcription regulator BDF1)
- ANIA_03096 (protein arginine methyltransferase RmtB)
- ANIA_04320 (putative RSC complex subunit Sfh1)
- ANIA_05099 (protein lafA)
- ANIA_06675 (putative PHD finger domain protein)
- ANIA_07475 (putative signal transducer)
- ANIA_08187 (protein prwA)
- ANIA_08211 (putative PHD transcription factor (Rum1))
- ANIA_09359 (putative chromatin remodeling complex subunit (Arp9))
- ANIA_10103 (uncharacterized protein)
- arp4
- jhd1
- nhp6 (high-mobility group nucleosome-binding protein hmbA)
- rmtA (protein-arginine omega-N methyltransferase HMT1)

Genes annotated directly: involved in, IBA; IEA (15):
- ANIA_02485 (uncharacterized protein)
- rvb1 (RuvB family ATP-dependent DNA helicase pontin)
- rvb2 (RuvB family ATP-dependent DNA helicase reptin)
- ANIA_02487 (actin-related protein ARP5)
- gcnE (histone acetyltransferase GCN5)
- yaf9 (YEATS domain-containing protein YAF9)
- arp6 (actin-related protein arp6)
- ANIA_00083 (TATA-binding protein-associated factor taf30)
- ANIA_03834 (uncharacterized protein)
- ANIA_07297 (uncharacterized protein)
- acnA
- ANIA_03448 (putative RSC complex subunit (RSC1))
- swr1 (protein swr1)
- hir1 (putative histone transcription regulator Hir1)
- ino80 (chromatin-remodeling ATPase INO80)

Further genes annotated to more specific terms (54):
- AN10449
- AN11873
- AN1226
- AN7461
- ANIA_00226 (putative ubiquitin conjugating enzyme (UbcC))
- ANIA_00556 (MRX complex nuclease subunit)
- ANIA_00808 (Set1-mediated histone H3-K4 methylation subunit Swd1)
- ANIA_01024 (putative SNF2 family helicase/ATPase PasG)
- ANIA_01219 (putative nuclear localization protein)
- ANIA_01504 (acetyltransferase SAS4-like domain-containing protein)
- ANIA_01635 (putative mRNA splicing protein (Prp39))
- ANIA_03451 (condensin subunit YCS4)
- ANIA_03619 (MRX complex DNA-binding subunit)
- ANIA_03668 (putative PHD finger domain protein)
- ANIA_03785 (putative chromatin assembly factor 1 subunit B)
- ANIA_03926 (WD40 repeat domain-containing protein)
- ANIA_04229 (uncharacterized protein)
- ANIA_04239 (chromatin structure-remodeling complex subunit RSC7)
- ANIA_04862 (GTPase-activating protein RNA1)
- ANIA_05025 (flavin monoamine oxidase family protein)
- ANIA_05456 (uncharacterized protein)
- ANIA_05640 (protein nmy1)
- ANIA_05871 (25S rRNA (adenine645-N1)-methyltransferase)
- ANIA_05992 (mini-chromosome maintenance complex protein 7)
- ANIA_05995 (uncharacterized protein)
- ANIA_06638 (protein dmtA)
- ANIA_06828 (putative GATA transcription factor (Ams2))
- ANIA_07246 (uncharacterized protein)
- ANIA_07303 (DDT domain protein)
- ANIA_07905 (NAD(P)-dependent oxidoreductase)
- ANIA_08170 (histone chaperone napB)
- ANIA_08236 (putative chromatin assembly factor 1 subunit A)
- ANIA_09116 (nicotinate phosphoribosyltransferase)
- ANIA_09399 (protein cclA)
- ANIA_10043 (putative nucleosome remodeling complex ATPase subunit (Snf2h))
- ANIA_10089 (uncharacterized protein)
- ANIA_10191 (chromatin segregase YTA7)
- ANIA_10497 (MCM DNA helicase complex subunit MCM3)
- aof2 (putative lysine-specific histone demethylase Aof2)
- clrD (protein clrD)
- dot1 (histone methyltransferase DOT1)
- esa1
- hat1 (histone acetyltransferase catalytic subunit HAT1)
- hdaA (histone deacetylase HDA1)
- hhfA
- hhfB
- hhoA
- hosA (histone deacetylase HOS2)
- htaA
- nap1 (histone chaperone NAP1)
- rpdA (histone deacetylase RPD3)
- skpA (SCF ubiquitin ligase subunit skpA)
- spt16 (chromatin-remodeling protein SPT16)
- spt4 (transcription elongation factor SPT4)
